Organism: Homo sapiens
Source: Gene Ontology annotations
Aspect: biological process
Evidence codes: IMP mutant phenotype

Genes annotated directly (1):
- UMOD (uromodulin): acts upstream of or within, IMP PMID:22237754

Further genes annotated to more specific terms (92):
- A0A2R8YE69
- ABCA1 (ATP binding cassette subfamily A member 1)
- ADCYAP1 (adenylate cyclase activating polypeptide 1)
- AFM (afamin)
- AP1B1 (adaptor related protein complex 1 subunit beta 1)
- AP1G1 (adaptor related protein complex 1 subunit gamma 1)
- AP1M2 (adaptor related protein complex 1 subunit mu 2)
- AP1S1 (adaptor related protein complex 1 subunit sigma 1)
- ARFGAP3 (ARF GTPase activating protein 3)
- ARL4D (ARF like GTPase 4D)
- BLOC1S6 (biogenesis of lysosomal organelles complex 1 subunit 6)
- CAMK2G (calcium/calmodulin dependent protein kinase II gamma)
- CANX (calnexin)
- CAVIN1 (caveolae associated protein 1)
- CGA (glycoprotein hormones, alpha polypeptide)
- CLSTN3 (calsyntenin 3)
- CLTRN (collectrin, amino acid transport regulator)
- CPLX1 (complexin 1)
- CPLX3 (complexin 3)
- CRLF1 (cytokine receptor like factor 1)
- CTAGE1 (cutaneous T cell lymphoma-associated antigen 1)
- CTAGE15 (CTAGE family member 15)
- CTAGE4 (CTAGE family member 4)
- CTAGE6 (CTAGE family member 6)
- CTAGE8 (CTAGE family member 8)
- CTAGE9 (CTAGE family member 9)
- CYB5R4 (cytochrome b5 reductase 4)
- EDNRB (endothelin receptor type B)
- ERP29 (endoplasmic reticulum protein 29)
- FAM3B (FAM3 metabolism regulating signaling molecule B)
- FGG (fibrinogen gamma chain)
- FSHB (follicle stimulating hormone subunit beta)
- FSHR (follicle stimulating hormone receptor)
- GAL (galanin and GMAP prepropeptide)
- GNAS (GNAS complex locus)
- GOLPH3 (golgi phosphoprotein 3)
- GPLD1 (glycosylphosphatidylinositol specific phospholipase D1)
- GSDMD (gasdermin D)
- HNF1A (HNF1 homeobox A)
- HNF1B (HNF1 homeobox B)
- HPS6 (HPS6 biogenesis of lysosomal organelles complex 2 subunit 3)
- LTBP2 (latent transforming growth factor beta binding protein 2)
- MAFA (MAF bZIP transcription factor A)
- MIA2 (MIA SH3 domain ER export factor 2)
- MIA3 (MIA SH3 domain ER export factor 3)
- MON1A (MON1 vesicular trafficking associated A)
- MTTP (microsomal triglyceride transfer protein)
- NAGPA (N-acetylglucosamine-1-phosphodiester alpha-N-acetylglucosaminidase)
- NECAB3 (N-terminal EF-hand calcium binding protein 3)
- NEGR1 (neuronal growth regulator 1)
- NEUROD1 (neuronal differentiation 1)
- NFKBIZ (NFKB inhibitor zeta)
- OLFM2 (olfactomedin 2)
- PARK7 (Parkinsonism associated deglycase)
- PCSK5 (proprotein convertase subtilisin/kexin type 5)
- PDIA4 (protein disulfide isomerase family A member 4)
- PDX1 (pancreatic and duodenal homeobox 1)
- PLEK (pleckstrin)
- PORCN (porcupine O-acyltransferase)
- PPY (pancreatic polypeptide)
- PRF1 (perforin 1)
- PRKACA (protein kinase cAMP-activated catalytic subunit alpha)
- PTPRN (protein tyrosine phosphatase receptor type N)
- PTPRN2 (protein tyrosine phosphatase receptor type N2)
- RAB11B (RAB11B, member RAS oncogene family)
- RAB11FIP2 (RAB11 family interacting protein 2)
- RAB11FIP5 (RAB11 family interacting protein 5)
- RAB27A (RAB27A, member RAS oncogene family)
- RAB3A (RAB3A, member RAS oncogene family)
- RCN3 (reticulocalbin 3)
- RIMS2 (regulating synaptic membrane exocytosis 2)
- SCG2 (secretogranin II)
- SEL1L (SEL1L adaptor subunit of SYVN1 ubiquitin ligase)
- SELENOT (selenoprotein T)
- SLC30A8 (solute carrier family 30 member 8)
- SLC4A8 (solute carrier family 4 member 8)
- SNAPIN (SNAP associated protein)
- SNCG (synuclein gamma)
- SNX19 (sorting nexin 19)
- STEAP3 (STEAP3 metalloreductase)
- STX1A (syntaxin 1A)
- SVBP (small vasohibin binding protein)
- TACR2 (tachykinin receptor 2)
- TANGO2 (transport and golgi organization 2 homolog)
- TANGO6 (transport and golgi organization 6 homolog)
- TMEM167A (transmembrane protein 167A)
- TMEM258 (transmembrane protein 258)
- TVP23A (trans-golgi network vesicle protein 23 homolog A)
- TVP23B (trans-golgi network vesicle protein 23 homolog B)
- TVP23C (trans-golgi network vesicle protein 23 homolog C)
- VIP (vasoactive intestinal peptide)
- WLS (Wnt ligand secretion mediator)

GO term: protein localization to extracellular region
Any process in which a protein is transported from one specific location in the extracellular region to another, or maintained in a specific extracellular location.
Identifier: GO:0071692
Synonyms: protein localisation in extracellular region; protein localization in extracellular region
Parent terms: is a macromolecule localization
Child terms with annotated genes: protein secretion (91); protein transport within extracellular region (1)
